# siderophore biosynthetic process

Organism: Sus scrofa
Source: Gene Ontology annotations
Aspect: biological process
Evidence codes: IBA biological aspect of ancestor; IEA electronic annotation

The chemical reactions and pathways resulting in the formation of siderophores, low molecular weight Fe(III)-chelating substances made by aerobic or facultatively anaerobic bacteria, especially when growing under iron deficient conditions. The complexes of Fe(3+)-siderophores have very high stability constants and are taken up by specific transport systems by microorganisms; the subsequent release of iron requires enzymatic action.

Genes annotated directly (1):
- BDH2 (3-hydroxybutyrate dehydrogenase 2): involved in, IBA; IEA

Identifier: GO:0019290
Synonyms: siderophore anabolism; siderophore biosynthesis; siderophore formation; siderophore synthesis
Parent terms: is a siderophore metabolic process; is a nonribosomal peptide biosynthetic process; is a secondary metabolite biosynthetic process
